Gene list: actin filament (GO:0005884)
Species: Caenorhabditis elegans
Database: WormEnrichr library GO Cellular Component AutoRIF Predicted zscore
Set type: genes predicted for the term from their co-expression with genes already linked to it

Genes (200):
clec-78, unc-82, dgn-1, B0353.1, vab-3, unc-70, fmi-1, plc-1, dys-1, syg-1, chd-7, F47G4.4, gogo-1, unc-116, C11E4.6, aex-3, egl-19, F54C8.6, pac-1, lin-14, smp-1, fmil-1, tln-1, F46H5.4, crb-1,
ttyh-1, igcm-1, T14B1.1, Y75B8A.6, lin-17, slo-1, jph-1, toca-1, C06B8.7, cdh-1, tmc-2, rig-3, ttbk-7, Y39G10AR.11, ncam-1, che-3, eps-8, klc-2, H11E01.3, tol-1, gpb-1, ftt-2, tub-2, ephx-1, zfh-2,
nab-1, rpm-1, plx-1, atgp-1, gck-4, dip-2, lim-8, frm-5.1, acy-3, fdgt-1, egl-44, ptp-1, F25F8.1, egl-30, bam-2, F11D5.1, ctbp-1, spc-1, zag-1, clc-8, unc-34, rga-9, hbl-1, unc-115, F14B8.5,
Y54G2A.26, R04E5.8, unc-112, scd-1, B0198.3, K09F5.6, lin-59, wdr-62, jac-1, Y64G10A.7, set-16, cbp-1, agr-1, alg-1, F07C6.4, sax-3, ttx-1, inx-1, cfi-1, F32B5.7, shn-1, rga-2, vab-10, chts-1, W06H8.6,
daf-19, apa-2, wdfy-3, ldb-1, rgl-1, hif-1, F26F12.3, C34F6.10, rig-1, jmjd-3.1, hda-4, unc-2, mig-6, zoo-1, unc-33, unc-73, hlb-1, Y43F8C.3, miz-1, set-19, frm-3, nhr-3, gei-8, par-1, gldi-9,
osg-1, deb-1, sma-9, W03G11.4, toe-4, apl-1, syd-1, tag-278, spv-1, emb-9, let-2, ddr-2, F33G12.6, R03H10.2, F43B10.1, ptp-3, col-76, dnbp-1, ten-1, ddr-1, mig-39, fln-2, vab-1, magi-1, zfp-1,
cdh-9, F10G8.8, atf-2, mig-10, F42C5.9, blmp-1, F54E4.3, rrc-1, afd-1, lrch-1, rsf-1, gid-2, unc-53, let-526, Y97E10AR.1, rbc-1, nlr-1, F28C1.3, mig-38, pat-4, snf-1, tns-1, ZK287.1, tax-6, sup-37,
syd-2, grdn-1, unc-44, C02B10.3, ajm-1, sup-12, sam-10, T28D6.4, plx-2, cdh-3, hum-4, bug-1, max-1, csnk-1, unc-68, dep-1, syg-2, unc-51, exc-7, frm-7, unc-83, dex-1, unc-16, madd-2, dlg-1
